Organism: Homo sapiens
Source: Probes & Drugs

Targets (39):
- ABCB11 (ATP binding cassette subfamily B member 11): biochemical pActivity 4.26; cellular pActivity 4.45
- ADORA3 (adenosine A3 receptor): biochemical pActivity 4.68
- ADRA2A (adrenoceptor alpha 2A): cellular pActivity 4.64
- ALDH1A1 (aldehyde dehydrogenase 1 family member A1): biochemical pActivity 4.55
- ALOX15 (arachidonate 15-lipoxygenase): biochemical pActivity 4.6
- AMPC: biochemical pActivity 5.2
- APAF1 (apoptotic peptidase activating factor 1): biochemical pActivity 4.58
- BLM (BLM RecQ like helicase): biochemical pActivity 4.55
- CASP1 (caspase 1): biochemical pActivity 4.9
- CASP7 (caspase 7): biochemical pActivity 5.0
- CYP1A2 (cytochrome P450 family 1 subfamily A member 2): biochemical pActivity 4.4
- CYP2C19 (cytochrome P450 family 2 subfamily C member 19): biochemical pActivity 4.6
- CYP2C9 (cytochrome P450 family 2 subfamily C member 9): biochemical pActivity 4.6
- CYP2D6 (cytochrome P450 family 2 subfamily D member 6 (gene/pseudogene)): biochemical pActivity 4.5
- CYP3A4 (cytochrome P450 family 3 subfamily A member 4): biochemical pActivity 5.1
- ESR1 (estrogen receptor 1): biochemical pActivity 5.52
- FFP: biochemical pActivity 4.64
- GMNN (geminin DNA replication inhibitor): biochemical pActivity 4.45
- HIF1A (hypoxia inducible factor 1 subunit alpha): biochemical pActivity 5.4
- HPGD (15-hydroxyprostaglandin dehydrogenase): biochemical pActivity 4.45
- HSD17B10 (hydroxysteroid 17-beta dehydrogenase 10): biochemical pActivity 4.55
- HTR1A (5-hydroxytryptamine receptor 1A): cellular pActivity 4.66
- KCNH2 (potassium voltage-gated channel subfamily H member 2): biochemical pActivity 4.57
- KCNQ2 (potassium voltage-gated channel subfamily Q member 2): activator; biochemical pActivity 5.0
- KCNQ3 (potassium voltage-gated channel subfamily Q member 3): cellular pActivity 5.98
- KDM4E (lysine demethylase 4E): biochemical pActivity 4.5
- KMT2A (lysine methyltransferase 2A): biochemical pActivity 4.45
- L3MBTL1 (L3MBTL histone methyl-lysine binding protein 1): biochemical pActivity 4.5
- MAPK1 (mitogen-activated protein kinase 1): biochemical pActivity 4.8
- MAPT (microtubule associated protein tau): biochemical pActivity 4.75
- MEN1 (menin 1): biochemical pActivity 4.7
- NFKB1 (nuclear factor kappa B subunit 1): biochemical pActivity 7.55
- OPRK1 (opioid receptor kappa 1): biochemical pActivity 4.75
- PTGS2 (prostaglandin-endoperoxide synthase 2): biochemical pActivity 5.64
- PTPN11 (protein tyrosine phosphatase non-receptor type 11): biochemical pActivity 4.25
- SHMT2 (serine hydroxymethyltransferase 2): biochemical pActivity 6.03
- TBXA2R (thromboxane A2 receptor): biochemical pActivity 4.54
- TGR: biochemical pActivity 5.5
- USP2 (ubiquitin specific peptidase 2): biochemical pActivity 4.95

Compound: FLUPIRTINE
